Fish allergy
Homo sapiens, Human Phenotype Ontology gene annotations

Hypersensitivity in form of an adverse immune reaction against fish.

Identifier: HP:0025847
Parent terms: is a Seafood allergy

Genes with this phenotype in their diseases (1):
- SPINK5 (serine peptidase inhibitor Kazal type 5): Netherton syndrome (OMIM:256500, 3/3)
